Disease: developmental and epileptic encephalopathy 40
Species: Drosophila melanogaster
Database: Alliance of Genome Resources disease annotations
Description: A developmental and epileptic encephalopathy that has material basis in homozygous or compound heterozygous mutation in the GUF1 gene on chromosome 4p12.
Identifier: DOID:0080427
Synonyms: DEE40; early infantile epileptic encephalopathy 40; EIEE40; GUF1-RELATED CONDITION
Parent terms: is a early infantile epileptic encephalopathy; is a autosomal recessive disease; is a developmental and epileptic encephalopathy
Evidence codes: IEA electronic annotation

Associated genes (1):
- waw (waclaw): implicated via orthology, IEA based on GUF1 (Hsa)
